Organism: Xenopus laevis
Source: Alliance of Genome Resources disease annotations
Evidence codes: IEA electronic annotation

Associated genes (2):
- col4a2.L (collagen, type IV, alpha 2 L homeolog): implicated via orthology, IEA based on COL4A2 (Hsa)
- col4a2.S (collagen, type IV, alpha 2 S homeolog): implicated via orthology, IEA based on COL4A2 (Hsa)

Disease: autosomal recessive brain small vessel disease 2B
A brain small vessel disease characterized by the onset of neurologic abnormalities in infancy or the first years of life, including global developmental delay, impaired intellectual development with poor or absent speech, seizures, and spastic quadriplegia that has material basis in homozygous or compound heterozygous mutation in the COL4A2 gene on chromosome 13q34.
Identifier: DOID:0061233
Synonyms: BSVD2B
Parent terms: is a autosomal recessive disease; is a brain small vessel disease
